uridine-phosphate
Homo sapiens, DSigDB

Evidence: text mining of abstracts

Genes named with it (9):
- APRT (adenine phosphoribosyltransferase): PMID 21624374, 21185336, 22654609, 24704253, 20712618, 23722961
- ATP8A2 (ATPase phospholipid transporting 8A2): PMID 22751662, 21624374, 21035424, 23806686, 19648323, 20602229
- CMPK1 (cytidine/uridine monophosphate kinase 1): PMID 22751662, 23903661, 25062491, 23756762, 22299415, 24205218
- EMP1 (epithelial membrane protein 1): PMID 22299415, 21224012, 23229803, 23638321, 22391329
- MATN1 (matrilin 1): PMID 22654609, 20888213, 20505670, 23756762, 23065974, 22299415
- MTG1 (mitochondrial ribosome associated GTPase 1): PMID 22751662, 21035424, 20602229, 23424660, 22299415, 22982230
- NT5C2 (5'-nucleotidase, cytosolic II): PMID 21185336, 21259161, 22654609, 20888213, 20505670, 23793938
- REG3A (regenerating family member 3 alpha): PMID 22078096, 19910410, 22972349, 23223233, 23992315, 23992315
- UMPS (uridine monophosphate synthetase): PMID 20148972, 21507942, 22740703, 24151964, 21417464, 21898650
